Relations of Homo sapiens GORAB in curated interaction databases, through Pathway Commons

GORAB interacts with ABHD16A (IntAct/BioGRID) [PMID 32296183]; APOD (IntAct/BioGRID) [PMID 32296183]; APP (BioGRID) [PMID 21832049]; ARF1 (BioGRID) [PMID 30631079]; ARF3 (BioGRID) [PMID 30631079]; ARF5 (BioGRID) [PMID 30631079]; ATG9A (BioGRID) [PMID 34369648]; BCL2L1 (IntAct/BioGRID) [PMID 32296183]; BCL2L2 (IntAct/BioGRID) [PMID 32296183]; BCL2L2-PABPN1 (IntAct/BioGRID) [PMID 32296183]; BET1 (IntAct/BioGRID) [PMID 29568061]; BET1L (IntAct/BioGRID) [PMID 21988832]; BNIP2 (IntAct/BioGRID) [PMID 32296183]; C3orf52 (IntAct/BioGRID) [PMID 32296183]; CADPS (BioGRID) [PMID 33961781]; CD81 (IntAct/BioGRID) [PMID 32296183]; CES1 (IntAct/BioGRID) [PMID 32296183]; CLDN19 (IntAct/BioGRID) [PMID 32296183]; CLN6 (IntAct/BioGRID) [PMID 32296183]; CMTM7 (IntAct/BioGRID) [PMID 32296183]; CNIH2 (IntAct/BioGRID) [PMID 32296183]; COPB1 (BioGRID) [PMID 30631079]; COPB2 (BioGRID) [PMID 30631079]; CRKL (IntAct/BioGRID) [PMID 26496610]; CTSA (BioGRID) [PMID 32296183].
GORAB interacts with CXCL16 (BioGRID) [PMID 32296183]; CXCL9 (IntAct/BioGRID) [PMID 32296183]; EBAG9 (BioGRID) [PMID 34079125]; ELOVL5 (BioGRID) [PMID 34079125]; EMD (IntAct/BioGRID) [PMID 32296183]; ESR1 (IntAct/BioGRID) [PMID 31527615]; FARSA (IntAct/BioGRID) [PMID 21988832]; FBXO7 (BioGRID) [PMID 27503909]; FGFR1 (IntAct/BioGRID) [PMID 35384245]; GIMAP5 (IntAct/BioGRID) [PMID 32296183]; HOXD9 (IntAct/BioGRID) [PMID 21988832]; HSD17B7 (IntAct/BioGRID) [PMID 21988832]; IL17RE (IntAct/BioGRID) [PMID 28514442]; ITGAM (IntAct/BioGRID) [PMID 32296183]; LMO2 (IntAct/BioGRID) [PMID 28514442, 33961781]; LPAR3 (IntAct/BioGRID) [PMID 32296183]; LRP10 (IntAct/BioGRID) [PMID 32296183]; MDM2 (IntAct/BioGRID) [PMID 20598683]; MS4A1 (IntAct/BioGRID) [PMID 32296183]; NEDD4L (IntAct/BioGRID) [PMID 21988832]; NKG7 (IntAct/BioGRID) [PMID 21988832]; NRM (IntAct/BioGRID) [PMID 32296183]; PAEP (IntAct/BioGRID) [PMID 32296183]; PLPP6 (IntAct/BioGRID) [PMID 32296183]; PRKN (BioGRID) [PMID 35256949].
GORAB interacts with PTAFR (IntAct/BioGRID) [PMID 21988832]; PTPN9 (IntAct/BioGRID) [PMID 32296183]; RAB6A (BioGRID) [PMID 30631079]; RCHY1 (BIND/IntAct/BioGRID/HPRD) [PMID 15781263, 20452352, 21988832]; ROR2 (IntAct/BioGRID) [PMID 35384245]; SCYL1 (BioGRID/HPRD) [PMID 12783284, 21988832, 30631079]; SEC22B (IntAct/BioGRID) [PMID 32296183]; SELENOK (IntAct/BioGRID) [PMID 32296183]; SNAPC5 (IntAct/BioGRID) [PMID 32296183]; STX12 (IntAct/BioGRID) [PMID 32296183]; STX8 (IntAct/BioGRID) [PMID 32296183]; TGOLN2 (IntAct/BioGRID) [PMID 29568061]; THRAP3 (IntAct/BioGRID) [PMID 30021884]; TMEM11 (IntAct/BioGRID) [PMID 32296183]; TMEM120B (IntAct/BioGRID) [PMID 32296183]; TMEM128 (IntAct/BioGRID) [PMID 32296183]; TMEM14C (IntAct/BioGRID) [PMID 32296183]; TMEM17 (IntAct/BioGRID) [PMID 26638075]; TMEM187 (IntAct/BioGRID) [PMID 32296183]; TMEM19 (IntAct/BioGRID) [PMID 32296183]; TMEM216 (IntAct/BioGRID) [PMID 26638075]; TMEM229B (IntAct/BioGRID) [PMID 32296183]; TMEM60 (IntAct/BioGRID) [PMID 32296183]; TMEM86A (IntAct/BioGRID) [PMID 32296183]; TRAF3IP3 (IntAct/BioGRID) [PMID 32296183].
GORAB interacts with TSPAN33 (IntAct/BioGRID) [PMID 32296183]; VAMP3 (IntAct/BioGRID) [PMID 32296183]; VAMP5 (IntAct/BioGRID) [PMID 32296183]; VEZT (BioGRID) [PMID 32296183]; VKORC1 (IntAct/BioGRID) [PMID 32296183]; VKORC1L1 (IntAct/BioGRID) [PMID 32296183]; WFDC2 (IntAct/BioGRID) [PMID 32296183]; ZFPL1 (IntAct/BioGRID) [PMID 32296183]; ZNF16 (IntAct/BioGRID) [PMID 21988832].